Organism: Mus musculus
Source: miEAA, miRTarBase mature

microRNAs (5):
- mmu-miR-15a-5p
- mmu-miR-344d-3p
- mmu-miR-344e-3p
- mmu-miR-410-3p
- mmu-miR-669f-3p

microRNA set: Cacnb2
